Organism: Homo sapiens
Source: Enrichr library DSigDB
Set type: genes related to a drug: targets, kinase assay hits, perturbation signatures and literature links
Resource: http://tanlab.ucdenver.edu/DSigDB/DSigDBv1.0/

Genes (91):
- CDC20 (cell division cycle 20)
- TERT (telomerase reverse transcriptase)
- ICAM1 (intercellular adhesion molecule 1)
- CDKN1A (cyclin dependent kinase inhibitor 1A)
- ITGB6 (integrin subunit beta 6)
- CCL11 (C-C motif chemokine ligand 11)
- CDK1 (cyclin dependent kinase 1)
- JUN (Jun proto-oncogene, AP-1 transcription factor subunit)
- MAD2L1 (mitotic arrest deficient 2 like 1)
- FRK (fyn related Src family tyrosine kinase)
- TNIK (TRAF2 and NCK interacting kinase)
- CYP1A2 (cytochrome P450 family 1 subfamily A member 2)
- TNNC1 (troponin C1, slow skeletal and cardiac type)
- KLK3 (kallikrein related peptidase 3)
- MMP9 (matrix metallopeptidase 9)
- CCND3 (cyclin D3)
- BIRC5 (baculoviral IAP repeat containing 5)
- ATF2 (activating transcription factor 2)
- CYP3A4 (cytochrome P450 family 3 subfamily A member 4)
- MAPK14 (mitogen-activated protein kinase 14)
- FASLG (Fas ligand)
- IL10 (interleukin 10)
- BCL2 (BCL2 apoptosis regulator)
- CCL2 (C-C motif chemokine ligand 2)
- ITGAM (integrin subunit alpha M)
- FGF9 (fibroblast growth factor 9)
- CBX1 (chromobox 1)
- CCL26 (C-C motif chemokine ligand 26)
- IL1B (interleukin 1 beta)
- CDC27 (cell division cycle 27)
- IL2 (interleukin 2)
- IL1A (interleukin 1 alpha)
- CREB1 (cAMP responsive element binding protein 1)
- MAPK9 (mitogen-activated protein kinase 9)
- IFNG (interferon gamma)
- NOD1 (nucleotide binding oligomerization domain containing 1)
- CXCL8 (C-X-C motif chemokine ligand 8)
- MAPK10 (mitogen-activated protein kinase 10)
- NGFR (nerve growth factor receptor)
- TPP2 (tripeptidyl peptidase 2)
- BAX (BCL2 associated X, apoptosis regulator)
- EHMT2 (euchromatic histone lysine methyltransferase 2)
- CYP1A1 (cytochrome P450 family 1 subfamily A member 1)
- IL6 (interleukin 6)
- FOS (Fos proto-oncogene, AP-1 transcription factor subunit)
- PLAU (plasminogen activator, urokinase)
- GAK (cyclin G associated kinase)
- CHRNA5 (cholinergic receptor nicotinic alpha 5 subunit)
- MDM4 (MDM4 regulator of p53)
- HSD17B10 (hydroxysteroid 17-beta dehydrogenase 10)
- CD14 (CD14 molecule)
- PTGS2 (prostaglandin-endoperoxide synthase 2)
- CCR2 (C-C motif chemokine receptor 2)
- MAPK1 (mitogen-activated protein kinase 1)
- MPHOSPH8 (M-phase phosphoprotein 8)
- RIPK2 (receptor interacting serine/threonine kinase 2)
- PLAT (plasminogen activator, tissue type)
- EGFR (epidermal growth factor receptor)
- MAPK3 (mitogen-activated protein kinase 3)
- RB1 (RB transcriptional corepressor 1)
- GMNN (geminin DNA replication inhibitor)
- TGFA (transforming growth factor alpha)
- PTK6 (protein tyrosine kinase 6)
- CHRNA7 (cholinergic receptor nicotinic alpha 7 subunit)
- BCL2L1 (BCL2 like 1)
- CASP3 (caspase 3)
- CYP2C9 (cytochrome P450 family 2 subfamily C member 9)
- YES1 (YES proto-oncogene 1, Src family tyrosine kinase)
- TGFB1 (transforming growth factor beta 1)
- IL4 (interleukin 4)
- MAPK8 (mitogen-activated protein kinase 8)
- CCNB1 (cyclin B1)
- STK36 (serine/threonine kinase 36)
- MAPK12 (mitogen-activated protein kinase 12)
- VEGFA (vascular endothelial growth factor A)
- MAPK11 (mitogen-activated protein kinase 11)
- HMOX1 (heme oxygenase 1)
- HIF1A (hypoxia inducible factor 1 subunit alpha)
- SP1 (Sp1 transcription factor)
- CSNK1E (casein kinase 1 epsilon)
- FAS (Fas cell surface death receptor)
- TNF (tumor necrosis factor)
- CYP2D6 (cytochrome P450 family 2 subfamily D member 6 (gene/pseudogene))
- TP53 (tumor protein p53)
- TNNI3 (troponin I3, cardiac type)
- GDF15 (growth differentiation factor 15)
- TDP1 (tyrosyl-DNA phosphodiesterase 1)
- TNNT2 (troponin T2, cardiac type)
- MDM2 (MDM2 proto-oncogene)
- CEBPB (CCAAT enhancer binding protein beta)
- CYP2C19 (cytochrome P450 family 2 subfamily C member 19)

Gene set: SB 202190 CTD 00003161
